Transcription factor: KMT2B (lysine methyltransferase 2B)
Species: Homo sapiens
Database: ChEA3 tissue library, muscle
Content: genes co-expressed with the factor in samples of this tissue

Co-expressed genes (300):
PRR12, REXO1, GIGYF1, MBD6, CHERP, SETD1A, SYMPK, SRCAP, FBRS, SETD1B, NCOR2, HCFC1, CLASRP, GGA3, BRD4, SAFB, PTPN23, LRCH4, POM121, MGRN1, PELP1, MARK2, INPP5E, CNOT3, BICRA,
FBRSL1, RFX1, SF1, TSC2, CIC, SCAF1, ANAPC2, TAF1C, PRRC2A, SCRIB, INTS1, CASKIN2, SYVN1, POM121C, DNM2, CRAMP1, ULK1, ZMIZ2, EP400, ATN1, DDX51, PHRF1, RERE, MAML1, KMT2D,
ZNF276, ZNF692, SIN3B, PTOV1, ATG2A, BAG6, SAFB2, ATXN2L, RNF44, INO80E, INTS11, ZC3H4, CIZ1, CPSF7, SRRM2, XAB2, SPPL2B, ZC3H3, AHDC1, CRTC1, ANO8, PRRC2B, RALGDS, LARP1, DOT1L,
SF3A1, CSNK1D, WASH6P, PPP6R1, DAB2IP, UBE2O, PHF2, FHIP2B, KAT2A, TBC1D10B, SF3A2, DCAF15, TAB1, RANBP10, BRPF3, ACAP3, ZNF512B, BCL9L, FAM193B, WASH2P, CASC3, TJAP1, ZC3H18, ZNF444, USP20,
LENG8, POLRMT, MED25, GIT1, UPF1, RAI1, BAHCC1, CAPN15, GSE1, EPN1, MED16, TELO2, SH2B1, KDM2A, SNRNP70, ZNF316, MTA1, SNAPC4, CREBBP, RP11-274B21.3, RTEL1-TNFRSF6B, CCDC9, SBF1, MAN2C1, UBALD1,
HNRNPUL2-BSCL2, RANBP3, BAZ2A, MLLT1, PRCC, MBD1, TMEM94, NPRL3, CCDC97, UNK, SUPT6H, ZNF282, CRTC2, AC093838.4, ARHGAP33, CTDSP1, PRKRIP1, MAP3K11, DLGAP4, BRD1, TYK2, WBP2, PITPNM2, CTB-50L17.10, ZNF777,
CDK11B, RAB11B, DENND1A, PIAS4, SLC35E2B, MRTFA, DAZAP1, AXIN1, TOP3B, ACIN1, KLC2, RPAP1, CDIP1, ZNF362, TRPM4, ZNF335, STARD3, ADAMTS13, PPIL2, SMPD4, PKD1, ANKRD11, WASH7P, RHOT2, ZNF384,
DUS1L, MIDN, TMEM8B, INTS15, RNPEPL1, TBC1D13, YJEFN3, CC2D1A, VARS2, ZFTRAF1, ARID1A, DPH7, PCIF1, KDM6B, IGHMBP2, EXD3, LDB1, CPSF1, WASH3P, CCAR2, TNPO2, SHANK3, GRK2, NBEAL2, RIPOR1,
TAF4, YJU2B, BRD3, WNK2, TMEM175, KRI1, TNK2, SART1, TSNARE1, MAP1S, KLHDC4, USP36, SNRNP200, EPN2, EVL, FIZ1, PIDD1, ATG9A, PI4KAP2, CEP131, UBTF, FHIP1B, MAU2, PI4KA, TUT1,
ASXL1, CROCC, RAB40C, LRSAM1, CXXC1, TRABD, PRICKLE4, SUPT5H, ABCA2, RASGRP2, USP21, RABL6, WIZ, TUBGCP6, CASZ1, DUSP8, SEC16A, RNPS1, TMEM259, MAP7D1, RP11-231C14.4, MIGA2, NELFA, VAMP2, DMAP1,
CLK2, RP11-384K6.6, MZF1, ZNF783, MAPK8IP3, CLCN7, ZNF446, TNRC18, HDAC10, MIER2, NFIC, BCL9, ATG4B, DNAJB2, PRPF6, TMEM86B, MED12, FAM234A, MICAL3, DVL3, IQSEC1, CELSR2, SH3GLB2, RARA, CDAN1,
ZDHHC8, MARK4, FLYWCH1, KHSRP, MYBBP1A, SGSM3, TAF6, PEX14, FO538757.1, ANKRD13B, SUFU, PHF1, FUS, PNKP, SELENOO, SLC25A29, MIB2, UBN1, ARHGEF1, TEPSIN, ILF3, GRAMD1A, ABCD4, NUP62, RGL2
